Blood_CT2_T regulatory
Homo sapiens, Harmonizome dataset HuBMAP ASCT+B Annotations

Link: http://purl.obolibrary.org/obo/CL_0000815
Set type: cell type
Association: gene-cell type associations from curated genetic association studies
Measurement: association by various assays and literature curation

Genes (12):
- AQP3 (aquaporin 3 (Gill blood group))
- CCR6 (C-C motif chemokine receptor 6)
- CTLA4 (cytotoxic T-lymphocyte associated protein 4)
- FOXP3 (forkhead box P3)
- IL7R (interleukin 7 receptor)
- ISG20 (interferon stimulated exonuclease gene 20)
- LTB (lymphotoxin beta)
- NCOR2 (nuclear receptor corepressor 2)
- TIGIT (T cell immunoreceptor with Ig and ITIM domains)
- TNFRSF25 (TNF receptor superfamily member 25)
- TNFRSF4 (TNF receptor superfamily member 4)
- TRAT1 (T cell receptor associated transmembrane adaptor 1)
